Class A/1 (Rhodopsin-like receptors)
Homo sapiens, Harmonizome dataset Reactome Pathways 2024

Link: https://reactome.org/PathwayBrowser/#/R-HSA-373076
Set type: pathway
Association: protein-pathway associations from curated pathways
Measurement: association by literature curation

Genes (330):
ACKR1, ACKR2, ACKR3, ACKR4, ADORA1, ADORA2A, ADORA2B, ADORA3, ADRA1A, ADRA1B, ADRA1D, ADRA2A, ADRA2B, ADRA2C, ADRB1, ADRB2, ADRB3, AGT, AGTR1, AGTR2, ANXA1, APLN, APLNR, APP, AVP,
AVPR1A, AVPR1B, AVPR2, BDKRB1, BDKRB2, BRS3, C3, C3AR1, C5, C5AR1, C5AR2, CCK, CCKAR, CCKBR, CCL1, CCL11, CCL13, CCL16, CCL17, CCL19, CCL2, CCL20, CCL21, CCL22, CCL23,
CCL25, CCL27, CCL28, CCL3, CCL3L1, CCL4, CCL5, CCL7, CCR1, CCR10, CCR2, CCR3, CCR4, CCR5, CCR6, CCR7, CCR8, CCR9, CCRL2, CGA, CHRM1, CHRM2, CHRM3, CHRM4, CHRM5,
CMKLR1, CNR1, CNR2, CORT, CX3CL1, CX3CR1, CXCL1, CXCL10, CXCL11, CXCL12, CXCL13, CXCL16, CXCL2, CXCL3, CXCL5, CXCL6, CXCL8, CXCL9, CXCR1, CXCR2, CXCR3, CXCR4, CXCR5, CXCR6, CYSLTR1,
CYSLTR2, DRD1, DRD2, DRD3, DRD4, DRD5, ECE1, ECE2, EDN1, EDN2, EDN3, EDNRA, EDNRB, F2, F2R, F2RL1, F2RL2, F2RL3, FFAR1, FFAR2, FFAR3, FFAR4, FPR1, FPR2, FPR3,
FSHB, FSHR, GAL, GALR1, GALR2, GALR3, GHRL, GHSR, GNRH1, GNRH2, GNRHR, GPBAR1, GPER1, GPHA2, GPHB5, GPR132, GPR143, GPR17, GPR18, GPR183, GPR31, GPR35, GPR37, GPR37L1, GPR39,
GPR4, GPR55, GPR65, GPR68, GRP, GRPR, HCAR1, HCAR2, HCAR3, HCRT, HCRTR1, HCRTR2, HEBP1, HRH1, HRH2, HRH3, HRH4, HTR1A, HTR1B, HTR1D, HTR1E, HTR1F, HTR2A, HTR2B, HTR2C,
HTR4, HTR5A, HTR6, HTR7, INSL3, INSL5, KEL, KISS1, KISS1R, KNG1, LHB, LHCGR, LPAR1, LPAR2, LPAR3, LPAR4, LPAR5, LPAR6, LTB4R, LTB4R2, MC1R, MC2R, MC3R, MC4R, MC5R,
MCHR1, MCHR2, MLN, MLNR, MTNR1A, MTNR1B, NLN, NMB, NMBR, NMS, NMU, NMUR1, NMUR2, NPB, NPBWR1, NPBWR2, NPFF, NPFFR1, NPFFR2, NPS, NPSR1, NPW, NPY, NPY1R, NPY2R,
NPY4R, NPY5R, NTS, NTSR1, NTSR2, OPN1LW, OPN1MW, OPN1SW, OPN3, OPN4, OPN5, OPRD1, OPRK1, OPRL1, OPRM1, OXER1, OXGR1, OXT, OXTR, P2RY1, P2RY10, P2RY11, P2RY12, P2RY13, P2RY14,
P2RY2, P2RY4, P2RY6, PDYN, PENK, PF4, PLPPR1, PLPPR2, PLPPR3, PLPPR4, PLPPR5, PMCH, PNOC, POMC, PPBP, PPY, PRLH, PRLHR, PROK1, PROK2, PROKR1, PROKR2, PSAP, PTAFR, PTGDR,
PTGDR2, PTGER1, PTGER2, PTGER3, PTGER4, PTGFR, PTGIR, PYY, QRFP, QRFPR, RGR, RHO, RLN2, RLN3, RRH, RXFP1, RXFP2, RXFP3, RXFP4, S1PR1, S1PR2, S1PR3, S1PR4, S1PR5, SAA1,
SST, SSTR1, SSTR2, SSTR3, SSTR4, SSTR5, SUCNR1, TAAR1, TAAR2, TAAR5, TAAR6, TAAR8, TAAR9, TAC1, TAC3, TACR1, TACR2, TACR3, TBXA2R, TRH, TRHR, TSHB, TSHR, UTS2, UTS2B,
UTS2R, XCL1, XCL2, XCR1, XK
